brahma complex
Gallus gallus, Gene Ontology annotations

A SWI/SNF-type complex that contains 8 to 14 proteins, including both conserved (core) and nonconserved components; contains the ATPase product of the Drosophila brm (brahma) or mammalian SMARCA2/BAF190B/BRM gene, or an ortholog thereof.

Identifier: GO:0035060
Synonyms: BRM complex
Parent terms: is a SWI/SNF superfamily-type complex
Aspect: cellular component
Evidence codes: IBA biological aspect of ancestor; IEA electronic annotation

Genes annotated directly (4):
- SMARCB1 (SWI/SNF related, matrix associated, actin dependent regulator of chromatin, subfamily b, member 1): part of, IBA
- ARID1B (AT-rich interaction domain 1B): part of, IEA
- ARID1A (AT-rich interaction domain 1A): part of, IEA
- A0A8V0ZZT9: part of, IEA
